Phenotype: Atlantoaxial abnormality
Species: Homo sapiens
Database: Human Phenotype Ontology gene annotations
Description: An anomaly of the atlantoaxial joint, i.e., of the joint between the first (atlas) and second (axis) cervical vertebrae.
Identifier: HP:0003413
Parent terms: is a Abnormality of the vertebral column
Child terms with annotated genes: Atlantoaxial dislocation (7); Atlantoaxial instability (6)

Genes with this phenotype in their diseases (1):
- POLR3A (RNA polymerase III subunit A): Wiedemann-Rautenstrauch syndrome (ORPHA:3455, occasional)

Further genes annotated to more specific terms (13):
- ARSL (arylsulfatase L)
- B3GALT6 (beta-1,3-galactosyltransferase 6)
- CHST14 (carbohydrate sulfotransferase 14)
- COL2A1 (collagen type II alpha 1 chain)
- COMP (cartilage oligomeric matrix protein)
- DDR2 (discoidin domain receptor tyrosine kinase 2)
- DSE (dermatan sulfate epimerase)
- DYM (dymeclin)
- FKBP14 (FKBP prolyl isomerase 14)
- GNPTAB (N-acetylglucosamine-1-phosphate transferase subunits alpha and beta)
- NFIX (nuclear factor I X)
- RMRP (RNA component of mitochondrial RNA processing endoribonuclease)
- TRPV4 (transient receptor potential cation channel subfamily V member 4)
